Organism: Homo sapiens
Source: miEAA, NPInter mature

microRNAs (1):
- hsa-miR-106a-3p

microRNA set: AC093627.9
